Organism: Gallus gallus
Source: Gene Ontology annotations
Aspect: biological process
Evidence codes: IBA biological aspect of ancestor; IEA electronic annotation

Genes annotated directly (3):
- RCC2 (regulator of chromosome condensation 2): involved in, IEA
- CAV1 (caveolin 1): involved in, IEA
- SH3YL1 (SH3 and SYLF domain containing 1): involved in, IBA

Further genes annotated to more specific terms (11):
- ARHGAP24 (Rho GTPase activating protein 24)
- COBL (cordon-bleu WH2 repeat protein)
- DEF8 (differentially expressed in FDCP 8 homolog)
- EPS8L2 (EPS8 like 2)
- HRAS (HRas proto-oncogene, GTPase)
- KANK1 (KN motif and ankyrin repeat domains 1)
- LOC107050775 (epidermal growth factor receptor kinase substrate 8-like protein 3)
- NDEL1 (nudE neurodevelopment protein 1 like 1)
- PFN2 (profilin 2)
- RLTPR (RGD motif, leucine rich repeats, tropomodulin domain and proline-rich containing)
- STAP1 (signal transducing adaptor family member 1)

GO term: regulation of ruffle assembly
Any process that modulates the frequency, rate or extent of ruffle assembly.
Identifier: GO:1900027
Synonyms: regulation of membrane ruffle formation; regulation of membrane ruffling
Parent terms: is a regulation of plasma membrane bounded cell projection assembly
Regulates: regulates ruffle assembly
Child terms with annotated genes: negative regulation of ruffle assembly (4); positive regulation of ruffle assembly (7)
